larval prothoracic lch3 neuron
Drosophila melanogaster, FlyBase phenotype annotations (phenotypic class, or the anatomical structure affected)

Larval neuron that innervates the prothoracic lateral triscolopidial chordotonal organ (Campos-Ortega and Hartenstein, 1997). Unlike other prothoracic lateral cluster neurons, its axon fasciculates with the mesothoracic segmental nerve, rather than the prothoracic intersegmental nerve (Campos-Ortega and Hartenstein, 1997). There are three of these cells on each side (Campos-Ortega and Hartenstein, 1997).

Identifier: FBbt:00002018
Parent terms: is a prothoracic neuron; is a larval segmental nerve sensory neuron; is a mesothoracic posterior fascicle neuron; is a larval chordotonal neuron

Genes whose perturbation gives this phenotype (1):
- gcm (glial cells missing): gcm<ΔP1> PMID:11783993
